Set: hoxb6
Species: Homo sapiens
Database: Harmonizome dataset GeneRIF Biological Term Annotations
Description: homeobox B6. This gene is a member of the Antp homeobox family and encodes a protein with a homeobox DNA-binding domain. It is included in a cluster of homeobox B genes located on chromosome 17. The encoded protein functions as a sequence-specific transcription factor that is involved in development, including that of lung and skin, and has been localized to both the nucleus and cytoplasm. Altered expression of this gene or a change in the subcellular localization of its protein is associated with some cases of acute myeloid leukemia and colorectal cancer. [provided by RefSeq, Jul 2008] (NCBI Entrez Gene Database, 3216)
Set type: biological term
Association: gene-biological term associations from literature-supported statements describing functions of genes
Measurement: association by literature curation

Genes (3):
- HOXB6 (homeobox B6)
- HOXB7 (homeobox B7)
- HOXB5 (homeobox B5)
